Memory Disorders
Mus musculus, Rat Genome Database disease ontology annotations

Disturbances in registering an impression, in the retention of an acquired impression, or in the recall of an impression. Memory impairments are associated with DEMENTIA; CRANIOCEREBRAL TRAUMA; ENCEPHALITIS; ALCOHOLISM (see also ALCOHOL AMNESTIC DISORDER); SCHIZOPHRENIA; and other conditions.

Identifier: DOID:9008023
Synonyms: Age-Related Memory Disorder; Age Related Memory Disorders; Cognitive Retention Disorder; Cognitive Retention Disorders; Memory Deficit; Memory Deficits
Parent terms: is a Neurobehavioral Manifestations
Child terms with annotated genes: amnestic disorder (27); Wernicke-Korsakoff syndrome (2)
Evidence codes: IDA direct assay; IEP expression pattern; IMP mutant phenotype; ISO sequence orthology

Genes annotated directly (243):
- Gfer (growth factor, augmenter of liver regeneration): ISO from ClinVar PMID:25741868
- Csgalnact1: ISO from ClinVar PMID:28492532
- Far1: ISO from ClinVar PMID:25741868
- Scn2a: ISO from ClinVar PMID:25741868
- Pitrm1: ISO from ClinVar PMID:25741868
- Plcg1: treatment, ISO PMID:32157827
- Akt1: treatment, IDA PMID:29157831
- mt-Rnr2: ISO from ClinVar PMID:25741868
- Polg: ISO from ClinVar PMID:25741868
- Col1a1: ISO from ClinVar PMID:16786509
- Nexmif: ISO from ClinVar PMID:28492532
- Wac: ISO from ClinVar PMID:25741868
- Slc6a1: ISO from ClinVar PMID:25741868
- Cnr1: ISO from CTD PMID:29294249
- Git1: ISO from CTD PMID:21499268
- Dscaml1: ISO from ClinVar PMID:28492532
- Med12: ISO from ClinVar PMID:28492532
- Gabra5: ISO from CTD PMID:20180861
- Ryr1: ISO from ClinVar PMID:11873057
- Myorg (myogenesis regulating glycosidase (putative)): ISO from ClinVar PMID:25741868
- Drp2: ISO from ClinVar PMID:25741868
- Spop: ISO from ClinVar PMID:25741868
- Htr2a: ISO from CTD PMID:29294249
- Ntf5: IMP PMID:10869436
- Nus1: ISO from ClinVar PMID:25741868
- Kcnq1: ISO from ClinVar PMID:15466642
- Cd40lg: ISO from ClinVar PMID:10366125
- Anapc2: IMP PMID:21191042
- Tcf12 (transcription factor 12): ISO from ClinVar PMID:23354436
- Usp9x: ISO from ClinVar PMID:28492532
- Scnn1b: ISO from ClinVar PMID:25741868
- Nrxn1: ISO from ClinVar PMID:25741868
- Cx3cr1: ISO PMID:23855980
- Pten (phosphatase and tensin homolog): ISO from ClinVar PMID:25741868
- Th: ISO PMID:16039622
- Nlrp3: ISO from ClinVar PMID:11687797
- Cln8: ISO from ClinVar PMID:28492532
- Atl1: ISO from ClinVar PMID:21336785
- Smarcal1: ISO from ClinVar PMID:25741868
- Bdnf: ISO PMID:30277635; ISO PMID:34427953 | treatment, IEP PMID:29157831; ISO PMID:26822402; ISO PMID:29704550; 1 more
- Htr1a: ISO from CTD PMID:12591222 | treatment, ISO PMID:25817367
- Cpt2: ISO from ClinVar PMID:10090476
- Sptan1: ISO from ClinVar PMID:28492532
- Col9a1: ISO from ClinVar PMID:28492532
- mt-Rnr1: ISO from ClinVar PMID:24033266
- Coro1a (coronin, actin binding protein 1A): ISO from ClinVar PMID:28492532
- Ngly1 (N-glycanase 1): ISO from ClinVar PMID:28492532
- Dnmt3a: ISO from ClinVar PMID:28492532
- Magi2: ISO from CTD PMID:25653350
- Col4a1: ISO from ClinVar PMID:23225343
- mt-Atp6: ISO from ClinVar PMID:25741868
- Kdm5c: ISO from ClinVar PMID:28492532
- Kit: ISO from ClinVar PMID:25741868
- mt-Tl1: ISO from ClinVar PMID:10799437
- Akap5: ISO from CTD PMID:18711127
- Slc39a13: ISO from ClinVar PMID:28492532
- Pycr1: ISO from ClinVar PMID:25741868
- Chrm1: IMP PMID:12483218; ISO from CTD PMID:21682298
- mt-Te: ISO from ClinVar PMID:28027978
- Cpe: IMP PMID:18570185
- Mylk: ISO from ClinVar PMID:25741868
- Blm: ISO from ClinVar PMID:25741868
- Kcna2: ISO from ClinVar PMID:28492532
- Psen1: ISO from ClinVar PMID:16752394; ISO from CTD PMID:25213453
- Cdk13: ISO from ClinVar PMID:25741868
- Apoc1: ISO PMID:11714102
- Acta2: ISO from ClinVar PMID:25741868
- mt-Tv: ISO from ClinVar PMID:31965079
- Il23r: ISO from ClinVar PMID:28492532
- Msh3: ISO from ClinVar PMID:25741868
- Abl1: treatment, IMP PMID:18559370; ISO PMID:18559370
- Sphk2: ISO from CTD PMID:24859201
- Gjb2: ISO from ClinVar PMID:10376574
- Notch1 (notch 1): ISO from ClinVar PMID:18593716
- Clcn4: ISO from ClinVar PMID:25741868
- Ntrk1: ISO from ClinVar PMID:25741868
- Igf2: ISO from CTD PMID:21270887 | treatment, ISO PMID:24012657
- Tmem126b: ISO from ClinVar PMID:25741868
- Ift74: ISO from ClinVar PMID:25741868
- Slc17a7: ISO from CTD PMID:21295146
- Fbn1: ISO from ClinVar PMID:15062093
- Avp: ISO from CTD PMID:11553362
- Ache: ISO from CTD PMID:18599028
- Apc: ISO from ClinVar PMID:25741868
- Ube3a: ISO from ClinVar PMID:11748306
- Stk11: ISO from ClinVar PMID:25741868
- Scn4a: ISO from ClinVar PMID:1310898
- Tpp1: ISO from ClinVar PMID:28492532
- Lzts1 (leucine zipper, putative tumor suppressor 1): ISO from ClinVar PMID:28492532
- Adra1a: ISO PMID:20974230
- Braf: ISO from ClinVar PMID:16439621
- Drd2: ISO from CTD PMID:21592505
- Lrsam1: ISO from ClinVar PMID:25741868
- Igf1: ISO from CTD PMID:34632857
- Pnpt1: ISO from ClinVar PMID:24088041
- Eln: ISO from ClinVar PMID:10942104
- B4galt7: ISO from ClinVar PMID:28492532
- Slc17a6: ISO from CTD PMID:21295146
- Mif: ISO from CTD PMID:20177408
- Col12a1: ISO from ClinVar PMID:25741868
- Rel: ISO from CTD PMID:20477932
- Acp5 (acid phosphatase 5, tartrate resistant): ISO from ClinVar PMID:28492532
- Crat: ISO from ClinVar PMID:28492532
- Fbn2: ISO from ClinVar PMID:24033266
- Ryr2 (ryanodine receptor 2, cardiac): ISO from ClinVar PMID:23861362
- Htr7: ISO from CTD PMID:21859099
- Cacna1a: ISO from ClinVar PMID:25741868
- Brat1: ISO from ClinVar PMID:22279524
- Mapk3: treatment, IDA PMID:29157831; ISO PMID:26822402
- Ggcx (gamma-glutamyl carboxylase): ISO from ClinVar PMID:18800149
- Tbx1: ISO from ClinVar PMID:28492532
- Brip1: ISO from ClinVar PMID:28492532
- Comt: ISO from CTD PMID:28195063
- Ighmbp2 (immunoglobulin mu DNA binding protein 2): ISO from ClinVar PMID:28492532
- Pole: ISO from ClinVar PMID:25741868
- Pik3r2: ISO from ClinVar PMID:28492532
- Slc19a2: ISO from ClinVar PMID:25741868
- Atp2a1: ISO from ClinVar PMID:28492532
- mt-Th: ISO from ClinVar PMID:31965079
- Arhgef9: ISO from ClinVar PMID:28492532
- Kcnq3: ISO from ClinVar PMID:28492532
- Pold1 (polymerase (DNA directed), delta 1, catalytic subunit): ISO from ClinVar PMID:25741868
- Slc2a10 (solute carrier family 2 (facilitated glucose transporter), member 10): ISO from ClinVar PMID:17935213
- Syn1: ISO from ClinVar PMID:25741868
- Mrpl3: ISO from ClinVar PMID:28492532
- Hrh3: ISO from CTD PMID:16488453
- Asah1: ISO from ClinVar PMID:25741868
- Ins2: ISO from CTD PMID:9264093
- Col5a1 (collagen, type V, alpha 1): ISO from ClinVar PMID:25741868
- Clpb: ISO from ClinVar PMID:25597511
- Bcl2: ISO from CTD PMID:17967740
- Abcb4: ISO from ClinVar PMID:17726488
- Creb1: ISO PMID:14670355; ISO PMID:34427953 | treatment, IDA PMID:29157831; ISO PMID:16598705; ISO PMID:26822402; 1 more
- Vcp: ISO from ClinVar PMID:15034582
- Chrna7: ISO from CTD PMID:18848931
- Tph2: ISO PMID:26013962
- Aldh18a1: ISO from ClinVar PMID:28492532
- Ncam1: treatment, ISO PMID:16207289
- Ntrk2: treatment, ISO PMID:32157827
- Kl: ISO from CTD PMID:25309793
- Pik3cd: ISO from ClinVar PMID:25741868
- Cacna1d (calcium channel, voltage-dependent, L type, alpha 1D subunit): ISO PMID:12591156
- Adk: IMP PMID:22521820
- Dlat: ISO from ClinVar PMID:28492532
- Lnpep: ISO from CTD PMID:11730987
- Trpv4: ISO from ClinVar PMID:15152081
- Mapk1: treatment, IDA PMID:29157831; ISO PMID:26822402
- Ears2 (glutamyl-tRNA synthetase 2, mitochondrial): ISO from ClinVar PMID:22492562
- Grpr: ISO from CTD PMID:17097693
- Dsg2: ISO from ClinVar PMID:23861362
- App: ISO from ClinVar PMID:11528419; ISO from CTD PMID:15364477
- Plec: ISO from ClinVar PMID:25741868
- Col3a1: ISO from ClinVar PMID:17576681
- Emc1: ISO from ClinVar PMID:25741868
- Chd2: ISO from ClinVar PMID:25741868
- Cdh23 (cadherin related 23 (otocadherin)): ISO from ClinVar PMID:28492532
- Dnmt1: ISO from ClinVar PMID:28492532
- Clcn1: ISO from ClinVar PMID:10737121
- Flna (filamin, alpha): ISO from ClinVar PMID:25741868
- Mfn2: ISO from ClinVar PMID:28492532
- Cdh1: ISO from ClinVar PMID:25741868
- Agap2: IMP PMID:21632930
- Zbtb20: ISO from ClinVar PMID:25741868
- Syp: ISO from CTD PMID:21295146
- Tcap: ISO from ClinVar PMID:23861362
- Npc1: ISO from ClinVar PMID:10521290
- Dmd: ISO from ClinVar PMID:28492532
- Slc6a4: ISO from CTD PMID:18661256
- Il1b: ISO from CTD PMID:21290410
- Coasy: ISO from ClinVar PMID:25741868
- Itgam: ISO from ClinVar PMID:25741868
- Dsp (desmoplakin): ISO from ClinVar PMID:25741868
- Abca4 (ATP-binding cassette, sub-family A member 4): ISO from ClinVar PMID:10413692
- Caly (calcyon neuron-specific vesicular protein): ISO from CTD PMID:30753204
- Nsd2: ISO from ClinVar PMID:25741868
- Chrnb2: ISO from ClinVar PMID:26467025
- Prl: ISO from CTD PMID:36100143
- Htr6: ISO from CTD PMID:19733250
- Yars2: ISO from ClinVar PMID:25741868
- Vegfa: ISO from CTD PMID:20801723
- Ccdc78: ISO from ClinVar PMID:28492532
- mt-Co1: ISO from ClinVar PMID:15647368
- Dst: ISO from ClinVar PMID:25741868
- Mpo: ISO from ClinVar PMID:15108282
- Ace: ISO from GAD PMID:15118671; ISO PMID:21864581
- Tsc2: ISO from ClinVar PMID:22903760
- Kbtbd13: ISO from ClinVar PMID:28492532
- Nsf: ISO PMID:16039622
- Prkn: ISO from CTD PMID:12915482
- Pacs1 (phosphofurin acidic cluster sorting protein 1): ISO from ClinVar PMID:28492532
- Rfx7: ISO from ClinVar PMID:25741868
- Spg11: ISO from ClinVar PMID:25741868
- Hif1a: treatment, IEP PMID:22547371
- Stat3: ISO from CTD PMID:17928813
- Elp1: ISO from ClinVar PMID:28492532
- Fkrp: ISO from ClinVar PMID:25741868
- Ndufaf7: ISO from ClinVar PMID:25741868
- Mdk: ISO from CTD PMID:19217924
- Psen2: ISO from ClinVar PMID:28492532
- Acads: ISO from ClinVar PMID:19800078
- Sucla2: ISO from ClinVar PMID:25741868
- Mapt: ISO from ClinVar PMID:10202939; ISO from CTD PMID:12368474; ISO PMID:15524282
- Slc6a3: ISO from CTD PMID:17992686
- Hgsnat (heparan-alpha-glucosaminide N-acetyltransferase): ISO from ClinVar PMID:25741868
- Tlk2: ISO from ClinVar PMID:28492532
- Npy: ISO from CTD PMID:2611661
- Chek2 (checkpoint kinase 2): ISO from ClinVar PMID:10617473
- Brca2: ISO from ClinVar PMID:10882858
- Apoe: IMP PMID:8584214; ISO PMID:11714102
- Tyrobp: ISO from ClinVar PMID:17576681
- Ttc21b: ISO from ClinVar PMID:21258341
- Nos1: ISO PMID:17549628
- Erbin: ISO from ClinVar PMID:28492532
- Opa3: ISO from ClinVar PMID:25741868
- Hdac2: treatment, IMP PMID:22388814
- Plekhg5: ISO from ClinVar PMID:28492532
- Shank3: ISO from ClinVar PMID:25741868
- Max: ISO from ClinVar PMID:25741868
- Egr1: treatment, ISO PMID:22192600
- Cacna1h: ISO from ClinVar PMID:25741868
- Nr3c1: treatment, ISO PMID:23159706
- Prdm16: ISO from ClinVar PMID:24033266
- Suclg2: ISO from ClinVar PMID:28492532
- Sigmar1: ISO from CTD PMID:15451042
- Cubn: ISO from ClinVar PMID:25741868
- Chd1 (chromodomain helicase DNA binding protein 1): ISO from CTD PMID:30728766
- Pnoc: ISO from CTD PMID:10401555
- Nqo2 (N-ribosyldihydronicotinamide quinone reductase 2): ISO from CTD PMID:20861374
- Lyn: ISO from ClinVar PMID:28492532
- Rpgrip1l: ISO from ClinVar PMID:28492532
- Acadsb: ISO from ClinVar PMID:28492532
- Notch3: ISO from ClinVar PMID:11102981
- Scn11a: ISO from ClinVar PMID:25741868
- Phip: ISO from ClinVar PMID:16199547
- Scn8a: ISO from ClinVar PMID:25741868
- Atp7b: ISO from ClinVar PMID:18373411
- Nadk2: ISO from ClinVar PMID:28492532
- Myo18b: ISO from ClinVar PMID:28492532
- Sos2: ISO from ClinVar PMID:28492532
- Agrn: ISO from ClinVar PMID:28492532
- Arsa: ISO from ClinVar PMID:11777924
- Wwox: ISO from ClinVar PMID:28492532
- Dguok: ISO from ClinVar PMID:25741868

Genes annotated directly: ISO from ClinVar (29):
- Mfn1 (mitofusin 1)
- Cask (calcium/calmodulin dependent serine protein kinase)
- Deaf1 (DEAF1, transcription factor)
- Ank3 (ankyrin 3, epithelial)
- Pomt2 (protein-O-mannosyltransferase 2)
- Ptrh2 (peptidyl-tRNA hydrolase 2)
- Wdr81 (WD repeat domain 81)
- Ash1l (ASH1 like histone lysine methyltransferase)
- Atp2b1 (ATPase, Ca++ transporting, plasma membrane 1)
- Csnk2b (casein kinase 2, beta polypeptide)
- Matr3 (matrin 3)
- Hnrnpu (heterogeneous nuclear ribonucleoprotein U)
- Nfasc (neurofascin)
- Gfap (glial fibrillary acidic protein)
- Scaf1 (SR-related CTD-associated factor 1)
- Lrpprc (leucine-rich PPR-motif containing)
- Ltbp4 (latent transforming growth factor beta binding protein 4)
- Grn (granulin)
- Galnt2 (polypeptide N-acetylgalactosaminyltransferase 2)
- Tanc2 (tetratricopeptide repeat, ankyrin repeat and coiled-coil containing 2)
- Pnpla3 (patatin-like phospholipase domain containing 3)
- Zfp469 (zinc finger protein 469)
- Wasf1 (WASP family, member 1)
- Stag1 (STAG1 cohesin complex component)
- Mto1 (mitochondrial tRNA translation optimization 1)
- Hspb1 (heat shock protein family B (small) member 1)
- Ap1s2 (adaptor-related protein complex 1, sigma 2 subunit)
- Sirt5 (sirtuin 5)
- Tcf4 (transcription factor 4)

Further genes annotated to more specific terms (20):
Pdyn, Il1a, Gnai3, Ngf, Il2, Trh, Csf2, Ptgs2, Cartpt, Grp, Drd3, Gja1, Prep, Bche, Gnai1, Ppargc1a, Arc, Il6, Pomc, Tac1
